Organism: Homo sapiens
Source: Harmonizome dataset GO Molecular Function Annotations 2023
Set type: molecular function
Association: gene-molecular function associations from curated gene annotations
Measurement: association by literature curation

Genes (347):
ACER3, ADAM8, ADAMTS13, ADGRL3, ADGRV1, AGRN, AIF1, AIF1L, ALOX15B, ALPL, AMY1A, AMY1B, AMY1C, AMY2A, ANXA1, ANXA10, ANXA11, ANXA13, ANXA2, ANXA2P2, ANXA3, ANXA4, ANXA5, ANXA6, ANXA7,
ANXA8, ANXA8L1, ANXA9, AOAH, AOC1, AOC3, APCS, ARSA, ASAH2, ASPH, ASPN, ASTN2, ATP2A1, ATP2A2, BAIAP3, BCL2L10, BNIP2, BRAF, C1R, C2CD5, CABCOCO1, CABP4, CABP5, CABS1, CABYR,
CACNA1A, CALB1, CALB2, CALM1, CALM2, CALM3, CALML3, CALML4, CALML5, CALML6, CALR, CALR3, CALU, CAMKK2, CANT1, CANX, CAPN1, CAPN3, CASQ1, CASQ2, CASR, CCDC47, CD320, CDH1, CDH10,
CDH11, CDH12, CDH13, CDH15, CDH17, CDH18, CDH2, CDH22, CDH23, CDH26, CDH3, CDH4, CDH5, CDH6, CDH7, CDH8, CDH9, CDHR3, CDHR5, CDK5R1, CEMIP2, CETN1, CETN2, CETN3, CHP1,
CHP2, CIB1, CIB2, CIB3, CIB4, CLEC3B, CLEC4A, CLEC4E, CLEC6A, CLGN, CLU, CLXN, COLEC11, COMP, CPNE1, CPNE6, CRACR2A, CRNN, CRP, CSN2, DCHS1, DDR2, DHH, DMP1, DNASE1L2,
DNASE1L3, DNER, DSC1, DSC2, DSG1, DSG2, DSG3, DSG4, DSPP, DUOX2, DYSF, EFCAB11, EFCAB9, EFHD2, EML1, ENPP1, ENPP2, ENPP3, ESYT1, ESYT2, ESYT3, F9, FBLN1, FBN1, FER1L4,
FER1L5, FKBP9, FSCB, GALNT3, GCA, GJB2, GLCE, GRIN1, GSN, GUCA1A, GUCA1B, GUCA1C, HPCAL1, HPCAL4, HPGDS, HRC, HSP90B1, HSPA5, IDS, IHH, IQGAP1, ITGA5, ITGB1, ITIH1, ITLN1,
ITSN1, KCNIP1, KCNIP2, KCNIP3, KCNIP4, LCP1, LETM1, LOXL2, LRP1, LRP2, LTBP4, MAN1B1, MAN1C1, MASP1, MB, MCTP1, MCTP2, MELK, MEX3B, MICU1, MICU2, MICU3, MMP12, MMP13, MYL10,
MYL11, MYL12A, MYL12B, MYL2, MYL5, MYL7, MYL9, MYOF, NAALADL1, NCALD, NCS1, NDUFAB1, NOL3, NOTCH4, NRXN1, NUCB1, NUCB2, OC90, OCM2, OTOF, OTOL1, PADI1, PADI4, PAM, PCDHA4,
PCDHA7, PCDHB6, PCDHB8, PCDHGB4, PCLO, PCP4, PDCD6, PGS1, PITPNM1, PITPNM2, PITPNM3, PKD2, PKD2L1, PLA2G10, PLA2G1B, PLA2G2A, PLA2G2C, PLA2G2D, PLA2G2E, PLA2G2F, PLA2G4A, PLA2G4B, PLA2G4C, PLA2G4D, PLA2G4E,
PLA2G4F, PLA2G5, PLSCR1, PLSCR2, PLSCR3, PLSCR4, PNLIPRP1, PNLIPRP2, PON1, PPP3CA, PPP3CB, PPP3R1, PRF1, PRSS2, PRSS3, RAPGEF2, RASGRP1, RASGRP2, RASGRP3, RCAN1, RCAN3, RCN2, RCVRN, REG4, RET,
RGN, RPH3A, RYR1, S100A12, S100A13, S100A14, S100A16, S100A2, S100A5, S100A6, S100A7, S100A8, S100A9, S100B, S100Z, SCGN, SCIN, SCUBE1, SDF4, SELL, SELP, SHH, SLC25A12, SLC25A13, SLC25A23,
SLC25A24, SLC8A1, SLIT1, SLIT2, SMOC2, SNCA, SNCB, SPARC, SPARCL1, SPOCK1, SPOCK2, SRI, SRR, STIM1, STIM2, SYT1, SYT10, SYT11, SYT13, SYT15, SYT17, SYT2, SYT3, SYT4, SYT5,
SYT6, SYT7, SYT8, SYT9, TCHH, TESC, TGM2, TGM3, THBS1, THBS3, THBS4, TNFAIP6, TNNC1, TPD52, TPM4, TPT1, TPT1P8, TRPM4, TTN, TUBB4A, VIL1, VSNL1

Set: calcium ion binding
Interacting selectively and non-covalently with calcium ions (Ca2+). (Gene Ontology, GO_0005509)
Link: http://amigo.geneontology.org/amigo/term/GO:0005509
